Organism: Homo sapiens
Source: Harmonizome dataset HPO Gene-Disease Associations
Set type: phenotype
Association: gene-phenotype associations by mapping disease genes to disease phenotypes
Measurement: association by data aggregation

Genes (14):
COL7A1, CYLD, ITGA6, ITGB4, KRT14, KRT5, LAMA3, LAMB3, LAMC2, OFD1, PLEC, PTCH1, PTCH2, SUFU

Gene set: milia
Presence of multiple small cysts containing keratin (skin protein) and presenting as tiny pearly-white bumps just under the surface of the skin. (Human Phenotype Ontology, HP_0001056)
Link: http://compbio.charite.de/hpoweb/showterm?id=HP:0001056
